Relations of Homo sapiens CLEC18C in curated interaction databases, through Pathway Commons

CLEC18C interacts with NFKBIL1 (IntAct/BioGRID) [PMID 21988832].